Gene set: Frequency of urination and polyuria
Species: Homo sapiens
Database: Enrichr library PheWeb 2019
Set type: genes mapped to variants associated with a trait
Resource: http://pheweb.sph.umich.edu/

Genes (32):
ADAMTSL1, ADGRB3, ARHGAP22, BCL11B, BEND2, ENPP2, FARS2, FAT4, FGF12, GAB4, HCG27, HLA-B, HLA-C, ITM2C, JAKMIP3, KCNE1, KCNS3, LHPP, MEGF11, MSI2, NALF1, OSBPL10, PLPP7, POU5F1, RDH8,
RPA2, SAAL1, SALL3, SPANXA2, THEMIS2, UBE2U, WAC
